Disease: short-rib thoracic dysplasia 7 with or without polydactyly
Species: Caenorhabditis elegans
Database: Alliance of Genome Resources disease annotations
Description: An asphyxiating thoracic dystrophy that has material basis in homozygous or compound heterozygous mutation in the WDR35 gene on chromosome 2p21.1.
Identifier: DOID:0110090
Synonyms: short rib-polydactyly syndrome 5; short rib-polydactyly syndrome type V; SRPS5; SRTD7
Parent terms: is a asphyxiating thoracic dystrophy; is a autosomal recessive disease; is a digenic disease
Evidence codes: IEA electronic annotation

Associated genes (1):
- ifta-1 (Anaphase-promoting complex subunit 4-like WD40 domain-containing protein): implicated via orthology, IEA based on WDR35 (Hsa), Wdr35 (Mmu)
